Organism: Homo sapiens
Source: Probes & Drugs

Targets (4):
- ALOX15 (arachidonate 15-lipoxygenase): biochemical pActivity 4.9
- ALDH1A1 (aldehyde dehydrogenase 1 family member A1): biochemical pActivity 4.6
- TSHR (thyroid stimulating hormone receptor): biochemical pActivity 4.8
- NPSR1 (neuropeptide S receptor 1): biochemical pActivity 4.9

Compound: PD227447
